# exon-exon junction complex

Organism: Saccharomyces cerevisiae S288C
Source: Gene Ontology annotations
Aspect: cellular component
Evidence codes: IBA biological aspect of ancestor

A multi-subunit complex deposited by the spliceosome upstream of messenger RNA exon-exon junctions. The exon-exon junction complex provides a binding platform for factors involved in mRNA export and nonsense-mediated mRNA decay.

Genes annotated directly (1):
- NMD2 (Nmd2p): part of, IBA

Identifier: GO:0035145
Synonyms: EJC; exon junction complex
Parent terms: is a nuclear protein-containing complex
